Organism: Homo sapiens
Source: Harmonizome dataset CCLE Cell Line Gene Expression Profiles
Set type: cell line
Association: gene-cell line associations by differential expression of gene across cell lines
Measurement: gene expression by microarray

High expression (159):
RSPO3, TM4SF20, SPR, GPRIN2, RND1, TUBA4B, PROKR2, GIP, TP53I3, KRT81, PAQR5, LOC285819, DMAC2, B4GALT4, GABRA5, LOC100268168, P4HA3, PCED1B, GLP2R, ALDH1A1, PWP1, S100A3, NPY4R, RNF121, TUBA4A,
HS3ST6, G6PD, LOC727924, DRICH1, SNRNP70, TNFRSF1A, DSTNP2, ST6GAL2, PGD, DPPA5, LINC00862, C11orf86, CPLX2, AGFG1, AKR1B10, VEZT, RPL13P5, SRC, GKN2, MYO1E, LOC100130111, RAB10, MRPS12, PUS1, TIMP4,
TKT, INSL4, FLJ41757, PSENEN, NOC4L, KCNH1, ZFR, CYP24A1, THADA, FITM2, C5, TEX56P, POLR2L, SLC22A3, HMOX1, BEST2, PDE4D, CEP89, TRIML2, MAP3K14, LCE3D, PRDM7, TEX38, PIK3CD-AS1, GLA,
PDCD5, GZMH, LCLAT1, LINC00615, DCDC1, IQSEC2, CNNM1, BAAT, NUDT19, NIPAL4, MYOCD, POP4, JKAMP, CTPS1, ERF, EGFLAM-AS2, TBX18, IGF2BP1, TAS2R3, NRG1, GRIN2D, ABCG2, F11, PPP1R14A, NLRP9,
LOC100507513, CEACAM3, LPO, PNO1, KIF3C, EID2, LARP4, YIF1B, TRAPPC1, AUP1, TNPO1, MMP24, WNT7B, LOC100506175, GRAMD1A, SKIL, DIO3OS, TRPM6, PCARE, LACTB2, NKX3-1, IQCF2, PARPBP, SLC16A4, KNCN,
FBXO22, RFK, TEX47, SLC25A43, SEC14L4, CSGALNACT1, CACNG6, ANTXR1, GEMIN6, ZNF507, AKR1C2, MIR3936HG, PCDHGC5, LOC339803, FGA, IGFBP4, TRBV10-2, DDX52, AMHR2, ORMDL2, PVR, SLC3A2, KYNU, INVS, MPDU1,
NLRP8, SMOX, GEMIN4, MRM3, PPP3R2, GABRB3, FGB, PRPS1L1, KRTAP4-4

Low expression (106):
- TMEM167B (transmembrane protein 167B)
- BSDC1 (BSD domain containing 1)
- USP20 (ubiquitin specific peptidase 20)
- HK2 (hexokinase 2)
- RGL2 (ral guanine nucleotide dissociation stimulator like 2)
- ZNF700 (zinc finger protein 700)
- CFAP53 (cilia and flagella associated protein 53)
- COPG1 (coat protein complex I subunit gamma 1)
- CCNG2 (cyclin G2)
- PDIK1L (PDLIM1 interacting kinase 1 like)
- CPT2 (carnitine palmitoyltransferase 2)
- TUBGCP4 (tubulin gamma complex component 4)
- TNRC18 (trinucleotide repeat containing 18)
- CIRBP (cold inducible RNA binding protein)
- EIF4A2 (eukaryotic translation initiation factor 4A2)
- PPP6R2 (protein phosphatase 6 regulatory subunit 2)
- SERF2 (small EDRK-rich factor 2)
- UBXN7 (UBX domain protein 7)
- ANKS1A (ankyrin repeat and sterile alpha motif domain containing 1A)
- SEMA3D (semaphorin 3D)
- MSTN (myostatin)
- SMARCA4 (SWI/SNF related BAF chromatin remodeling complex subunit ATPase 4)
- ZFP69 (ZFP69 zinc finger protein)
- BAHD1 (bromo adjacent homology domain containing 1)
- LIMK2 (LIM domain kinase 2)
- PDK1 (pyruvate dehydrogenase kinase 1)
- LOC441179 (uncharacterized LOC441179)
- FBXL12 (F-box and leucine rich repeat protein 12)
- HECA (HECA ribonucleoprotein granule regulator)
- KCNIP4 (potassium voltage-gated channel interacting protein 4)
- GLCCI1 (glucocorticoid induced 1)
- PCMTD2 (protein-L-isoaspartate (D-aspartate) O-methyltransferase domain containing 2)
- HYOU1 (hypoxia up-regulated 1)
- PCDHB18P (protocadherin beta 18 pseudogene)
- PI4KA (phosphatidylinositol 4-kinase alpha)
- DCAF16 (DDB1 and CUL4 associated factor 16)
- BAALC (BAALC binder of MAP3K1 and KLF4)
- DVL3 (dishevelled segment polarity protein 3)
- SEPTIN7P2 (septin 7 pseudogene 2)
- TJAP1 (tight junction associated protein 1)
- MAU2 (MAU2 sister chromatid cohesion factor)
- LOC283588
- PCDH20 (protocadherin 20)
- P2RY8 (P2Y receptor family member 8)
- SIN3B (SIN3 transcription regulator family member B)
- RLF (RLF zinc finger)
- GGA1 (golgi associated, gamma adaptin ear containing, ARF binding protein 1)
- SUN3 (Sad1 and UNC84 domain containing 3)
- CLK2 (CDC like kinase 2)
- SIPA1L1 (signal induced proliferation associated 1 like 1)
- STX16 (syntaxin 16)
- RCOR3 (REST corepressor 3)
- PFKL (phosphofructokinase, liver type)
- TNPO2 (transportin 2)
- FOXO3 (forkhead box O3)
- NEXN-AS1 (NEXN antisense RNA 1)
- TNRC6B (trinucleotide repeat containing adaptor 6B)
- RBM46 (RNA binding motif protein 46)
- LOC100506558
- C2CD2L (C2CD2 like)
- TSPYL4 (TSPY like 4)
- ZXDC (ZXD family zinc finger C)
- PRMT6 (protein arginine methyltransferase 6)
- NWD2 (NACHT and WD repeat domain containing 2)
- MTF1 (metal regulatory transcription factor 1)
- ABHD18 (abhydrolase domain containing 18)
- PHF13 (PHD finger protein 13)
- DLG1 (discs large MAGUK scaffold protein 1)
- SIAH3 (siah E3 ubiquitin protein ligase family member 3)
- HMGCL (3-hydroxy-3-methylglutaryl-CoA lyase)
- LOC100130428
- SS18L1 (SS18L1 subunit of BAF chromatin remodeling complex)
- TUG1 (taurine up-regulated 1)
- MIA3 (MIA SH3 domain ER export factor 3)
- CCNL1 (cyclin L1)
- CCL27 (C-C motif chemokine ligand 27)
- DNAJC28 (DnaJ heat shock protein family (Hsp40) member C28)
- PIK3CA (phosphatidylinositol-4,5-bisphosphate 3-kinase catalytic subunit alpha)
- PCDHB3 (protocadherin beta 3)
- SSBP3 (single stranded DNA binding protein 3)
- CYB561D1 (cytochrome b561 family member D1)
- RBMXL1 (RBMX like 1)
- PDE4DIP (phosphodiesterase 4D interacting protein)
- DGCR2 (DiGeorge syndrome critical region gene 2)
- MED23 (mediator complex subunit 23)
- ZNF76 (zinc finger protein 76)
- ZNF69 (zinc finger protein 69)
- SGSM3 (small G protein signaling modulator 3)
- TAC4 (tachykinin precursor 4)
- ZNF600 (zinc finger protein 600)
- LINC00545 (long intergenic non-protein coding RNA 545)
- TUBGCP6 (tubulin gamma complex component 6)
- LOC100130856
- TRAPPC10 (trafficking protein particle complex subunit 10)
- POU6F2 (POU class 6 homeobox 2)
- MEAF6 (MYST/Esa1 associated factor 6)
- MPC1 (mitochondrial pyruvate carrier 1)
- PYGO2 (pygopus family PHD finger 2)
- BEND2 (BEN domain containing 2)
- MSL2 (MSL complex subunit 2)
- C1orf52 (chromosome 1 open reading frame 52)
- RFXAP (regulatory factor X associated protein)
- RANBP9 (RAN binding protein 9)
- BCL9 (BCL9 transcription coactivator)
- NAGA (alpha-N-acetylgalactosaminidase)
- CSNK1E (casein kinase 1 epsilon)

Gene list: A549
Human lung carcinoma established from an explanted lung tumor which was removed from a 58-year-old Caucasian man in 1972; cells were described to induce tumors in athymic mice and to synthesize lecithin. (BRENDA Tissue and Enzyme Source Ontology, BTO_0000018)
